# Myelinating schwann cell, Choroid

Organism: Homo sapiens
Source: CellMarker 2.0
Tissue: Choroid
Condition: normal

Marker genes (2):
- MBP (myelin basic protein): experiment (PMID 31712411)
- MPZ (myelin protein zero): experiment (PMID 31712411)

Cell Ontology: CL:0000218
Papers: Single-cell transcriptomics of the human retinal pigment epithelium and choroid in health and macular degeneration. Proceedings of the National Academy of Sciences of the United States of America 2019 (PMID 31712411)
